NONHSAG014542
Homo sapiens, miEAA, NPInter mature

microRNAs (4):
- hsa-miR-4735-5p
- hsa-miR-18a-3p
- hsa-miR-18b-5p
- hsa-miR-31-5p
